hypodermis
Homo sapiens, Harmonizome dataset TISSUES Text-mining Tissue Protein Expression Evidence Scores

The outer cellular layer of the body of invertebrates which secretes the cuticular exoskeleton. (BRENDA Tissue and Enzyme Source Ontology, BTO_0000313)

Set type: tissue
Association: protein-tissue associations from automated text-mining of biomedical literature
Measurement: association by text-mining

Genes (183):
CCNJ, VPS52, EML5, MCEE, CD163L1, SNX3, NIM1K, CACTIN, LRIG1, DDC, OXSR1, TPX2, ST7, DDX11, TGFB1, HPGDS, FBP2, SLC25A19, FZR1, PASK, RPL11, MECOM, KLF10, CYP4A22, PLIN4,
MNX1, BRIP1, PPP6C, PPP5C, PPP3CC, PPP2CB, FKBP7, FKBP9, NUDC, PPEF1, ETFDH, FKBP6, PPP1CB, CHPF, STK39, FKBP3, PPP3CB, NARS1, GLRA2, NRG2, MAP4K2, PPP1CC, FXYD1, PPP3CA, HTRA1,
NRG3, EML1, ADGRE1, PPP4C, TMPRSS15, TAS1R1, TMEFF2, OSBP, LEMD3, PPP1CA, HNF4A, FKBP10, PPP2CA, DPYS, AARS1, ARHGAP32, CTSZ, HSPD1, CDIPT, FXYD3, DPYSL3, LBR, ABCE1, LHX4, NME1-NME2,
HES1, SMN2, FKBP2, HHIP, TACSTD2, CYP4A11, INS, MAPK7, MIF, NR6A1, RUNX3, FGF6, FOXP2, FBLN2, IGF1, P4HB, SIRT5, SIRT7, PABPN1, NME2, PTCH1, ELOVL6, SIRT4, FBLN5, BMP5,
RDH11, ACO1, ADAM2, DICER1, CYB5A, TP73, TMEM132D, P4HTM, SLC35B2, SETD1A, FLG, ATP11A, PHF12, SIRT6, IL31RA, RUNX1, SP7, TIPARP, CD34, ACP3, CDC20, ARHGAP1, CLN3, FGF5, PPA1,
MLLT1, LHX3, UGP2, S100A12, EN2, KEL, RUNX2, DCLK3, XPNPEP1, PSAP, GHR, NOTCH1, EMD, FOXO4, FGF3, BMP1, DCN, SIRT3, RRM1, FKBP5, PTGDR, RNASEL, MARK2, MIR17, UBA52,
RACK1, DCTN1, CD74, SIRT2, MARS1, PIWIL1, GSTA3, GSTA4, GSTA2, VHL, PROS1, SDHB, GSTA1, NUMB, BANF1, LRPAP1, KRT1, FKBP4, FGFR2, NPC1, KRT10, LAP3, TPT1, DNAH8, SH2D1A,
DUOX1, ERCC2, CLOCK, NSF, RBPJ, RAC2, HDAC1, COG2
